# calcium import into the mitochondrion

Organism: Aspergillus nidulans FGSC A4
Source: Gene Ontology annotations
Aspect: biological process
Evidence codes: IBA biological aspect of ancestor; IEA electronic annotation

A process in which a calcium ion (Ca2+) is transported from the cytosol into the mitochondrial matrix.

Genes annotated directly (1):
- ANIA_10250 (uncharacterized protein): involved in, IBA; IEA

Identifier: GO:0036444
Synonyms: calcium ion transmembrane import into mitochondrion; mitochondrial calcium uptake
Parent terms: is a mitochondrial calcium ion transmembrane transport
